Organism: Caenorhabditis elegans
Source: Gene Ontology annotations
Aspect: molecular function
Evidence codes: IBA biological aspect of ancestor; IEA electronic annotation

Genes annotated directly (2):
- sqv-5 (Chondroitin sulfate synthase sqv-5;Hexosyltransferase): enables, IEA; IBA
- mig-22 (Chondroitin sulfate synthase mig-22): enables, IEA

GO term: N-acetylgalactosaminyl-proteoglycan 3-beta-glucuronosyltransferase activity
Catalysis of the reaction: N-acetyl-beta-D-galactosaminyl-(1,4)-beta-D-glucuronosyl-proteoglycan + UDP-alpha-D-glucuronate = beta-D-glucuronosyl-(1,3)-N-acetyl-beta-D-galactosaminyl-(1,4)-beta-D-glucuronosyl-proteoglycan + UDP.
Identifier: GO:0050510
Synonyms: N-acetylgalactosaminyl-proteoglycan 3-b-glucuronosyltransferase activity
Parent terms: is a glucuronosyltransferase activity
